Organism: Homo sapiens
Source: TFLink, small- and large-scale evidence (part 2 of 2)

Targets, continued:
MRPL2, MRPL20, MRPL21, MRPL27, MRPL3, MRPL30, MRPL32, MRPL33, MRPL36, MRPL39, MRPL41, MRPL43, MRPL44, MRPL47, MRPL51, MRPL52, MRPL55, MRPL57, MRPL58, MRPS10, MRPS11, MRPS14, MRPS15, MRPS16, MRPS18A,
MRPS18C, MRPS2, MRPS21, MRPS23, MRPS25, MRPS28, MRPS30, MRPS31, MRPS6, MRRF, MRTFB, MS4A14, MS4A7, MSANTD4, MSH3, MSI2, MSL2, MSMB, MSRB2, MSX1, MT1X, MT2A, MTA3, MTARC1, MTARC2,
MTCH2, MTCL1, MTCL2, MTDH, MTERF1, MTERF2, MTERF3, MTERF4, MTF2, MTFR2, MTG1, MTG2, MTHFD1L, MTHFS, MTIF2, MTIF3, MTM1, MTMR4, MTMR9, MTNAP1, MTOR, MTPN, MTR, MTRF1, MTRF1L,
MTRFR, MTRNR2L1, MTSS2, MTTP, MTUS1, MTUS2, MTX3, MUC1, MUC5B, MVD, MX2, MYADM, MYB, MYBPH, MYC, MYCBP2, MYD88, MYG1, MYH3, MYH9, MYL10, MYL11, MYL12A, MYL12B, MYLK,
MYO16, MYO18A, MYO1B, MYO1G, MYO5A, MYO5B, MYO5C, MYO6, MYOF, MYORG, MYOT, MYPN, MYPOP, MYZAP, MZT2A, N4BP2, N4BP3, NAA10, NAA15, NAA30, NAA40, NAA50, NAA80, NAB2, NABP2,
NACA2, NADK, NADK2, NAGA, NAGK, NAGLU, NAIF1, NANOS2, NANOS3, NANS, NAP1L1, NAPB, NARS2, NAT8, NAV3, NBEA, NBEAL2, NBL1, NBPF1, NBR1, NCAM2, NCAPG, NCAPG2, NCBP1, NCBP2,
NCBP2AS2, NCBP3, NCCRP1, NCEH1, NCLN, NCOA1, NCOA2, NCOA3, NCOA4, NCOA5, NCOR2, NCR3LG1, NCSTN, NDRG1, NDRG3, NDRG4, NDUFA10, NDUFA11, NDUFA12, NDUFA7, NDUFA8, NDUFA9, NDUFAB1, NDUFAF1, NDUFAF4,
NDUFAF6, NDUFB1, NDUFB10, NDUFB11, NDUFB4, NDUFB5, NDUFB6, NDUFB7, NDUFB9, NDUFC2-KCTD14, NDUFS1, NDUFS3, NDUFS4, NDUFS5, NDUFS6, NDUFV1, NDUFV2, NDUFV3, NEBL, NECAB3, NECTIN1, NECTIN2, NECTIN4, NEDD1, NEDD8,
NEDD8-MDP1, NEIL3, NEK2, NELFB, NELFCD, NEMP1, NEMP2, NETO2, NEURL2, NEURL3, NEURL4, NEUROD4, NEUROG3, NF2, NFASC, NFATC1, NFE2L2, NFIB, NFKBIA, NFKBIZ, NFS1, NFX1, NFXL1, NFYC, NGLY1,
NHLRC1, NHLRC3, NHP2, NHSL1, NIBAN1, NIBAN2, NIF3L1, NINJ1, NINJ2, NINL, NIPAL1, NIPAL2, NIPBL, NIPSNAP1, NIPSNAP3A, NIPSNAP3B, NIT2, NKAIN2, NKAP, NKIRAS1, NKX6-1, NLGN2, NLRC4, NLRP3, NLRX1,
NMBR, NME1, NME2, NME3, NME6, NME7, NME9, NMNAT1, NMNAT3, NMRK2, NMT1, NNAT, NOA1, NOB1, NOC3L, NOCT, NOD1, NOL11, NOL12, NOL4L, NOL7, NOLC1, NOP10, NOP14, NOP16,
NOP53, NOS1AP, NOSIP, NOTCH1, NOTO, NOTUM, NOXA1, NOXO1, NPAS2, NPC1L1, NPDC1, NPEPPS, NPIPB2, NPPB, NPPC, NPR3, NPTXR, NPW, NQO1, NR0B2, NR1D1, NR2C1, NR2C2, NR2E3, NR2F2,
NR2F6, NR4A2, NR4A3, NR6A1, NRBF2, NREP, NRG2, NRG3, NRK, NRP1, NSA2, NSD2, NSL1, NSMCE2, NSMCE4A, NSUN3, NSUN5, NSUN7, NT5C2, NT5DC1, NT5DC2, NT5DC3, NTF4, NTHL1, NTMT1,
NTN1, NTNG2, NTPCR, NTRK1, NTRK2, NUBP1, NUBP2, NUCKS1, NUDCD1, NUDT14, NUDT16, NUDT16L1, NUDT17, NUDT19, NUDT3, NUDT5, NUDT6, NUDT7, NUDT8, NUDT9, NUFIP1, NUFIP2, NUMA1, NUP155, NUP205,
NUP210, NUP214, NUP37, NUP42, NUP43, NUP50, NUP54, NUP62CL, NUP93, NUP98, NUTF2, NUTM1, NVL, NWD1, NXNL2, NXPE3, NXPH1, NXPH4, NXT1, NYAP1, NYX, OAS3, OAT, OAZ2, OBP2B,
OBSCN-AS1, OBSL1, OCIAD2, ODAD3, ODF1, ODF2, ODR4, OFCC1, OGDH, OGG1, OGT, OMA1, ONECUT1, OOEP, OOSP3, OPA1, OR13J1, OR2A5, OR2F1, OR2F2, OR3A3, OR4D1, OR52K1, OR6B1, ORAI1,
ORC3, ORC5, ORMDL1, ORMDL3, OS9, OSBPL11, OSBPL5, OSBPL6, OSER1, OSGEP, OSGIN1, OSGIN2, OSMR, OSR2, OTOP2, OTOR, OTUD1, OTUD4, OTUD6B, OTUD7B, OTULIN, OVOL1, OVOL2, OXLD1, OXNAD1,
OXR1, OXSR1, P2RX1, P2RX7, P2RY2, P2RY4, P3H2, P4HA2, P4HA3, PA2G4, PAAF1, PABPC1L, PABPC4, PABPC4L, PABPN1, PACS1, PACSIN1, PAEP, PAFAH2, PAICS, PALM2AKAP2, PALS1, PALS2, PAN2, PANK1,
PANK2, PAOX, PAPSS1, PAPSS2, PAQR3, PAQR5, PAQR7, PARD6B, PARK7, PARL, PARM1, PARP2, PARP3, PARP4, PARP9, PARPBP, PATJ, PATZ1, PAX9, PAXX, PBOV1, PBX3, PBX4, PCBD2, PCBP1,
PCBP2, PCBP4, PCCA, PCCB, PCDH1, PCDH12, PCDH7, PCDHAC1, PCED1B, PCF11, PCGF3, PCID2, PCK1, PCLAF, PCNA, PCNP, PCNX3, PCNX4, PCP4, PCSK1N, PCTP, PCYT1A, PCYT2, PDAP1, PDCD10,
PDCD11, PDCD2, PDCD4, PDCD5, PDCD6, PDCD6IP, PDCD7, PDCL3, PDE11A, PDE12, PDE1B, PDE3B, PDE6D, PDE8A, PDF, PDGFC, PDHA1, PDIK1L, PDK4, PDLIM2, PDPK1, PDRG1, PDS5A, PDSS1, PDSS2,
PDZK1, PEAK1, PELI2, PEMT, PER2, PER3, PERCC1, PERP, PET117, PEX11B, PEX13, PEX3, PEX39, PFDN1, PFDN2, PFDN4, PFN1, PFN3, PFN4, PGAM1, PGAM5, PGAP4, PGBD3, PGBD5, PGCKA1,
PGD, PGGT1B, PGK1, PGM2L1, PGM3, PGPEP1, PGRMC2, PHACTR2, PHACTR4, PHC1, PHETA1, PHF12, PHF13, PHF20L1, PHF21A, PHF21B, PHF5A, PHF7, PHGR1, PHIP, PHKA1, PHKA2, PHLDA3, PHLDB2, PHOSPHO2,
PHPT1, PHTF2, PHYH, PI4KB, PIAS1, PIAS3, PIDD1, PIERCE2, PIGBOS1, PIGC, PIGH, PIGL, PIGO, PIGY, PIGZ, PIH1D2, PIK3AP1, PIK3CA, PIK3CB, PIK3IP1, PIK3R1, PIK3R3, PIK3R4, PIK3R5, PIKFYVE,
PIM1, PIM3, PIMREG, PINX1, PIP, PIP5K1A, PIP5KL1, PIR, PITPNB, PITPNC1, PITPNM1, PITPNM2, PITRM1, PITX1, PITX2, PIWIL3, PJA2, PJVK, PKD1L3, PKIG, PKNOX1, PKP1, PKP2, PKP4, PLA2G12A,
PLA2G15, PLA2G2F, PLA2G4A, PLA2G4D, PLA2R1, PLAAT2, PLAG1, PLCB4, PLCD4, PLCG2, PLCH1, PLD3, PLD6, PLEK2, PLEKHA3, PLEKHA6, PLEKHA7, PLEKHA8, PLEKHB2, PLEKHD1, PLEKHF2, PLEKHG3, PLEKHG4B, PLEKHH3, PLEKHM3,
PLEKHN1, PLEKHS1, PLGRKT, PLIN1, PLIN3, PLIN5, PLK2, PLK3, PLLP, PLPP1, PLPP5, PLPP6, PLS1, PLS3, PLSCR1, PLSCR3, PLSCR5, PLXDC1, PLXNA1, PLXNA3, PLXNA4, PLXNB3, PM20D1, PM20D2, PMAIP1,
PMEL, PMP22, PMPCB, PMS2, PNISR, PNLIPRP1, PNMA3, PNMT, PNN, PNO1, PNPLA2, PNPLA3, PNPLA4, PNPLA6, PNPLA7, PNPLA8, PNPT1, PNRC2, POC1A, POC1B, PODXL, POGK, POGLUT2, POGZ, POLA1,
POLD3, POLD4, POLDIP2, POLDIP3, POLE, POLE3, POLH, POLK, POLL, POLR1G, POLR2B, POLR2D, POLR2H, POLR2K, POLR2L, POLR3A, POLR3B, POLR3C, POLR3GL, POMP, POP1, PORCN, POT1, POU2F3, POU4F2,
POU5F1B, POU6F1, PPA2, PPARA, PPARD, PPAT, PPDPF, PPFIA1, PPFIA3, PPFIBP2, PPHLN1, PPIA, PPIC, PPID, PPIF, PPIG, PPIH, PPIL3, PPIL4, PPIP5K2, PPM1B, PPM1D, PPM1E, PPM1H, PPM1K,
PPM1L, PPME1, PPP1CB, PPP1R12B, PPP1R13B, PPP1R15B, PPP1R21, PPP1R26, PPP1R3C, PPP1R3D, PPP1R3G, PPP2CA, PPP2R1A, PPP2R3C, PPP2R5A, PPP2R5B, PPP2R5C, PPP4C, PPP4R3A, PPP5C, PPP6C, PPP6R1, PPP6R3, PRAG1, PRCC,
PRDM1, PRDM10, PRDM4, PRDM5, PRDX2, PRDX6, PRELID1, PRELID2, PRELID3A, PRELID3B, PREX1, PRICKLE1, PRICKLE3, PRICKLE4, PRIM1, PRKAA1, PRKAB2, PRKACA, PRKAG2, PRKAR1A, PRKAR1B, PRKCD, PRKCE, PRKCI, PRKCSH,
PRKD3, PRKDC, PRKN, PRKX, PRM3, PRMT6, PRMT7, PROB1, PROCR, PROKR1, PROM2, PROP1, PROSER1, PRP4K, PRPF18, PRPF3, PRPF38B, PRPF39, PRPF40A, PRPF40B, PRPF6, PRPS1, PRPSAP1, PRR11, PRR12,
PRR15, PRR15L, PRR18, PRR25, PRR34, PRR35, PRR7, PRRC1, PRRC2B, PRRC2C, PRRG2, PRRG4, PRRT1B, PRRT4, PRSS21, PRSS22, PRSS23, PRSS35, PRSS36, PRTG, PRUNE1, PRUNE2, PSAP, PSAPL1, PSCA,
PSD, PSD4, PSKH2, PSMA1, PSMA3, PSMA4, PSMA5, PSMB1, PSMB7, PSMC1, PSMC2, PSMD3, PSMD5, PSMD7, PSMD8, PSMD9, PSME2, PSME3, PSME4, PSMG2, PSRC1, PSTK, PSTPIP1, PSTPIP2, PTAFR,
PTAR1, PTCD1, PTDSS1, PTDSS2, PTEN, PTER, PTGER1, PTGER2, PTGER4, PTGES2, PTGES3, PTGES3L, PTGIR, PTGR1, PTGR2, PTGR3, PTK6, PTMA, PTPDC1, PTPMT1, PTPN1, PTPN12, PTPN13, PTPN14, PTPN18,
PTPN22, PTPN4, PTPN6, PTPRE, PTPRF, PTPRG, PTPRH, PTRH2, PTTG1, PTTG1IP, PUM3, PURA, PUS1, PUS7L, PUSL1, PWP1, PWWP2B, PXK, PXMP2, PXMP4, PXN, PXT1, PYGB, PYGL, PYGO2,
PYM1, PYROXD2, PYURF, QDPR, QNG1, QRFP, QRSL1, QSOX1, QTMAN, R3HCC1L, RAB10, RAB11B, RAB11FIP1, RAB11FIP2, RAB19, RAB1A, RAB1B, RAB20, RAB21, RAB23, RAB24, RAB25, RAB27A, RAB2B, RAB30,
RAB32, RAB35, RAB3B, RAB3IP, RAB40C, RAB5A, RAB5B, RABAC1, RABEP2, RABEPK, RABGAP1L, RABGEF1, RABL3, RABL6, RAD23A, RAD51, RAD51C, RAD52, RAF1, RAG1, RALA, RALB, RALGAPA1, RALGAPA2, RALGPS1,
RALY, RAN, RANBP10, RANBP17, RANBP2, RANBP3, RAP1GDS1, RAP2B, RAP2C, RAPGEF1, RAPGEF2, RAPGEF5, RAPGEF6, RAPH1, RARA, RARG, RARS2, RASAL1, RASD2, RASGEF1B, RASGRF1, RASL11A, RASSF10, RASSF6, RAVER1,
RAVER2, RB1, RBBP5, RBBP7, RBBP8NL, RBBP9, RBIS, RBL1, RBL2, RBM12, RBM14, RBM15, RBM15B, RBM17, RBM18, RBM19, RBM23, RBM25, RBM28, RBM3, RBM33, RBM38, RBM39, RBM42, RBM43,
RBM45, RBM48, RBM4B, RBM6, RBMS1, RBMXL1, RBP2, RBSN, RC3H1, RC3H2, RCAN1, RCC2, RCN2, RCOR1, RCOR2, RCSD1, RDH10, RDX, REEP3, REEP4, REL, REPIN1, REPS1, REPS2, RESF1,
RETREG1, REV1, REV3L, REXO4, REXO5, RFC1, RFC2, RFC3, RFESD, RFFL, RFK, RFLNA, RFX1, RFX3, RFXANK, RFXAP, RGCC, RGL3, RGP1, RGS1, RGS10, RGS12, RGS17, RGS19, RGS2,
RGS3, RGS5, RGS6, RGS7BP, RGS9, RGS9BP, RHBDL1, RHBG, RHCG, RHEX, RHOBTB2, RHOBTB3, RHOC, RHOD, RHOG, RHOH, RHOT2, RHPN2, RIC8B, RICTOR, RIDA, RIF1, RILPL2, RIMOC1, RIMS2,
RIN1, RIN2, RIN3, RINT1, RIOK2, RIOX1, RIPK1, RIPK2, RIPK4, RIPOR3, RIT1, RMC1, RMDN1, RMI1, RMND1, RMND5B, RNASEH1, RND1, RNF103, RNF113A, RNF115, RNF121, RNF128, RNF13, RNF130,
RNF139, RNF141, RNF144B, RNF151, RNF167, RNF180, RNF187, RNF19A, RNF20, RNF207, RNF208, RNF222, RNF223, RNF224, RNF225, RNF34, RNF38, RNF4, RNF41, RNF43, RNFT1, RNFT2, RNGTT, RNMT, RNPEPL1,
RNPS1, RO60, ROBO3, ROPN1L, RORC, RPAP1, RPGR, RPIA, RPL10A, RPL12, RPL13, RPL18, RPL24, RPL26, RPL27, RPL28, RPL29, RPL30, RPL32, RPL34, RPL36, RPL37, RPL38, RPL39, RPL3L,
RPL6, RPL7L1, RPL9, RPLP1, RPLP2, RPN2, RPP38, RPRD1B, RPRD2, RPRM, RPS10, RPS10-NUDT3, RPS11, RPS12, RPS14, RPS15A, RPS19, RPS2, RPS20, RPS21, RPS29, RPS3A, RPS6KB1, RPS6KB2, RPS6KC1,
RPS7, RPTN, RPUSD2, RRAS, RRBP1, RRM2, RRM2B, RRP12, RRP8, RRP9, RRS1, RSAD1, RSAD2, RSBN1, RSBN1L, RSF1, RSKR, RSL24D1, RSPH14, RSPH3, RSPRY1, RSRC2, RTBDN, RTEL1, RTEL1-TNFRSF6B,
RTF2, RTKN2, RTL10, RTL6, RTL8A, RTL8B, RTL8C, RTN4IP1, RTN4RL1, RTN4RL2, RTP1, RTP3, RUFY1, RUNDC3A, RUSC2, RUVBL1, RUVBL2, RWDD1, RXFP4, RXRA, RXYLT1, RYK, S100A1, S100A10, S100A11,
S100A5, S100A9, SAAL1, SACK1B, SACK1G, SAE1, SAG, SALL4, SAMD15, SAMD4A, SAMD5, SAMD8, SAMD9, SAMM50, SAP18, SAP25, SAPCD2, SAR1B, SARS2, SART1, SAT1, SAT2, SAV1, SAXO2, SAXO4,
SBF1, SBK1, SBNO1, SCAF1, SCAF4, SCAF8, SCAI, SCAMP1, SCAMP4, SCARA5, SCARB1, SCARB2, SCCPDH, SCD, SCFD2, SCGB1D2, SCGB2B2, SCLY, SCML2, SCN1B, SCN4A, SCNM1, SCNN1G, SCRN2, SCRN3,
SCRT1, SCUBE2, SDC1, SDC4, SDCBP2, SDHAF1, SDHAF2, SDHAF4, SDHD, SDK1, SDR16C5, SDR39U1, SDR42E1, SEC13, SEC14L4, SEC14L5, SEC16A, SEC22A, SEC22B, SEC24A, SEC24B, SEC24C, SEC61B, SEC63, SECISBP2,
SECISBP2L, SEH1L, SELE, SELENBP1, SELENOF, SELENOP, SELENOW, SELL, SEMA3C, SEMA3E, SEMA6A, SEMA6C, SENP1, SENP5, SENP7, SEPSECS, SEPTIN11, SEPTIN12, SERBP1, SERF2, SERGEF, SERINC5, SERP1, SERPINA11, SERPINA3,
SERPINB1, SERPINB9, SERPINE1, SERPINE2, SERPINE3, SERPINI1, SERTAD1, SERTAD2, SERTAD4, SESN1, SETD1A, SETD2, SETD3, SETD5, SETD9, SETDB1, SETDB2, SETX, SF3A2, SF3B1, SF3B4, SF3B5, SF3B6, SFMBT1, SFT2D3,
SFTPA2, SFXN3, SFXN4, SGCA, SGK3, SGMS2, SGO1, SGO2, SGPL1, SGPP1, SGPP2, SGSM2, SGTA, SH2B1, SH2B3, SH2D3A, SH2D3C, SH2D4A, SH2D4B, SH2D5, SH2D7, SH3BGR, SH3D19, SH3GLB2, SH3RF1,
SH3TC1, SHANK1, SHANK2, SHB, SHC1, SHC3, SHCBP1L, SHISA9, SHOC1, SHOC2, SHPRH, SHROOM2, SIAH2, SIGIRR, SIK2, SIK3, SIKE1, SIM2, SIPA1, SIRAL2, SIRT1, SIVA1, SIX1, SIX2, SIX4,
SIX5, SKIC3, SKIDA1, SKIL, SLBP, SLC10A3, SLC10A6, SLC12A2, SLC12A5, SLC12A9, SLC13A2, SLC13A4, SLC15A4, SLC16A6, SLC17A9, SLC18B1, SLC19A2, SLC19A4P, SLC1A6, SLC20A1, SLC20A2, SLC22A13, SLC22A15, SLC22A16, SLC22A23,
SLC22A4, SLC22A8, SLC24A1, SLC24A3, SLC25A1, SLC25A10, SLC25A12, SLC25A13, SLC25A15, SLC25A16, SLC25A19, SLC25A20, SLC25A25, SLC25A29, SLC25A3, SLC25A30, SLC25A32, SLC25A34, SLC25A35, SLC25A36, SLC25A37, SLC25A4, SLC25A40, SLC25A42, SLC25A44,
SLC25A5, SLC25A51, SLC25A53, SLC26A1, SLC26A5, SLC26A7, SLC27A2, SLC27A4, SLC28A1, SLC29A1, SLC2A4, SLC2A6, SLC30A4, SLC30A6, SLC30A7, SLC30A9, SLC31A1, SLC31A2, SLC33A1, SLC33A2, SLC34A1, SLC34A3, SLC35A2, SLC35A5, SLC35B4,
SLC35C1, SLC35D1, SLC35D2, SLC35E3, SLC35F6, SLC35G1, SLC36A1, SLC38A11, SLC38A6, SLC38A8, SLC39A1, SLC39A11, SLC39A2, SLC39A3, SLC39A6, SLC3A2, SLC41A2, SLC44A1, SLC46A2, SLC46A3, SLC48A1, SLC49A4, SLC4A1, SLC4A11, SLC4A1AP,
SLC4A2, SLC4A3, SLC4A7, SLC50A1, SLC51B, SLC52A3, SLC5A11, SLC5A3, SLC5A5, SLC66A1, SLC66A1LP, SLC66A3, SLC6A14, SLC6A4, SLC6A6, SLC75A1, SLC7A1, SLC7A13, SLC7A2, SLC7A6OS, SLC7A7, SLC7A9, SLC8A2, SLC8A3, SLC9A2,
SLC9A7, SLC9A8, SLC9C1, SLC9C2, SLC9D1, SLCO2B1, SLF1, SLIRP, SLIRP-OT1, SLIT2, SLK, SLN, SLU7, SLURP2, SLX4IP, SLX9, SMAD5, SMAD6, SMAD7, SMAP1, SMARCA1, SMARCA4, SMARCC2, SMARCD2, SMC3,
SMC5, SMG5, SMG7, SMIM12, SMIM14, SMIM15, SMIM26, SMIM30, SMIM35, SMIM39, SMIM8, SMKR1, SMNDC1, SMPD1, SMPD2, SMU1, SMURF2, SMYD5, SNAI1, SNAI2, SNAP29, SNAPC3, SNAPC5, SNCB, SNCG,
SND1, SNED1, SNRK, SNRNP200, SNRNP25, SNRNP70, SNRPA, SNRPA1, SNRPB, SNRPB2, SNRPE, SNRPF, SNTN, SNU13, SNW1, SNX1, SNX10, SNX11, SNX13, SNX14, SNX17, SNX19, SNX25, SNX27, SNX29,
SNX3, SNX31, SNX33, SNX4, SNX5, SNX6, SNX9, SOAT1, SOCS3, SOCS4, SORL1, SORT1, SOS1, SOS2, SOWAHB, SOWAHD, SOX12, SOX13, SOX5, SOX7, SP1, SP140L, SP2, SP4, SP5,
SP7, SPACA4, SPACA6, SPAG1, SPAG17, SPAG5, SPAG9, SPAM1, SPART, SPATA1, SPATA13, SPATA17, SPATA2, SPATA20, SPATA32, SPATC1, SPC24, SPCS1, SPCS2, SPCS3, SPECC1, SPEF1, SPEF2, SPEN, SPESP1,
SPIN1, SPINT4, SPIRE1, SPIRE2, SPMAP2, SPMIP5, SPOCD1, SPPL2A, SPPL2B, SPRED1, SPRED2, SPRED3, SPRR1B, SPRR2A, SPRR3, SPRY2, SPRY4, SPRYD3, SPSB2, SPSB3, SPTAN1, SPTBN4, SPTLC1, SPTLC2, SPTSSB,
SQLE, SQSTM1, SRARP, SREBF2, SRFBP1, SRGAP1, SRGAP3, SRI, SRP14, SRP9, SRRD, SRRM3, SRRM5, SRRT, SRSF1, SRSF2, SRSF3, SRSF4, SRSF5, SRSF6, SRSF7, SRSF9, SRXN1, SS18, SSB,
SSBP2, SSC4D, SSC5D, SSH3, SSNA1, SSR4, SSTR2, SSTR5, SSX2IP, ST20, ST3GAL2, ST6GALNAC1, ST6GALNAC4, ST8SIA4, ST8SIA6, STAG1, STAG3, STAM, STAP2, STARD4, STARD5, STARD7, STAT2, STAT3, STATH,
STC2, STEAP3, STEAP4, STK10, STK26, STK3, STK39, STK4, STKLD1, STMN3, STMP1, STN1, STOM, STOML1, STOML2, STOX1, STRA8, STRADA, STRBP, STRIP2, STRN, STRN3, STS, STT3B, STX16,
STX16-NPEPL1, STX17, STX18, STX1A, STX8, STXBP1, STXBP2, STXBP3, STXBP4, STXBP6, STYX, STYXL1, SUCLA2, SUCLG2, SUCO, SUGCT, SULT1A2, SULT2A1, SULT2B1, SULT6B1, SUN1, SUOX, SUPT16H, SUPT3H, SUPT7L,
SUPV3L1, SURF1, SUSD2, SVOPL, SWT1, SYAP1, SYBU, SYCE3, SYCP2, SYDE2, SYF2, SYK, SYNCRIP, SYNE4, SYNGR4, SYNJ1, SYNJ2, SYNJ2BP, SYNJ2BP-COX16, SYNPR, SYP, SYPL1, SYS1, SYT17, SYT7,
SYT8, SYTL1, SYTL2, SYTL5, SYVN1, SZT2, TAB2, TAC4, TACC3, TACO1, TADA1, TAF11, TAF13, TAF1A, TAF2, TAF3, TAF6L, TAFA2, TAFAZZIN, TAGLN, TAL2, TANGO2, TANK, TAOK1, TAOK3,
TARBP1, TARS1, TARS2, TAS2R1, TAS2R16, TAS2R3, TAS2R41, TASOR2, TASP1, TATDN1, TATDN3, TAX1BP1, TAX1BP3, TBC1D12, TBC1D13, TBC1D14, TBC1D15, TBC1D2, TBC1D23, TBC1D30, TBC1D31, TBC1D4, TBC1D8, TBC1D8B, TBC1D9,
TBCC, TBCD, TBCE, TBCEL, TBKBP1, TBL1X, TBL2, TBL3, TBP, TBR1, TBX2, TBX21, TBX3, TBX4, TCEA1, TCF12, TCF25, TCHHL1, TCHP, TCIRG1, TCP1, TCTA, TCTN3, TDG, TDP1,
TDP2, TDRD1, TDRD12, TDRD3, TDRD5, TDRD7, TEAD1, TEAD2, TEAD3, TEAD4, TEC, TECPR1, TEDC1, TELO2, TEN1, TENM2, TENT4A, TENT4B, TENT5A, TENT5B, TEP1, TERF2IP, TERT, TES, TESK1,
TESMIN, TET1, TET3, TEX10, TEX14, TEX2, TEX22, TEX38, TEX44, TEX47, TFAP2A, TFAP2C, TFAP4, TFB2M, TFF1, TFF2, TFF3, TFPI2, TFRC, TGFA, TGFB3, TGFBR2, TGFBRAP1, TGIF1, TGS1,
THADA, THAP1, THAP12, THAP3, THAP4, THAP5, THAP7, THAP9, THBD, THBS4, THEM4, THEM6, THOC2, THOC7, THOP1, THRAP3, THRB, THRSP, THSD4, THSD8, THYN1, TIA1, TIAL1, TICAM1, TIFA,
TIGD1, TIGD3, TIGD4, TIMCC, TIMM17A, TIMM8B, TIMM9, TIMMDC1, TIPE2, TIPE3, TIPIN, TIPRL, TJP2, TKFC, TKTL2, TLCD1, TLL2, TLR1, TLR2, TLR5, TLR6, TLX3, TM2D1, TM2D3, TM4SF1,
TM4SF19, TM4SF4, TM4SF5, TM6SF1, TM7SF2, TM7SF3, TMA16, TMA7, TMBIM4, TMC6, TMC7, TMC8, TMCO1, TMCO4, TMCO6, TMED10, TMED2, TMED4, TMEM100, TMEM106B, TMEM106C, TMEM11, TMEM116, TMEM117, TMEM120B,
TMEM121, TMEM126A, TMEM126B, TMEM127, TMEM129, TMEM131, TMEM132A, TMEM132B, TMEM135, TMEM140, TMEM14A, TMEM14B, TMEM154, TMEM165, TMEM167B, TMEM169, TMEM170B, TMEM171, TMEM175, TMEM177, TMEM179B, TMEM18, TMEM181, TMEM183A, TMEM185A,
TMEM185B, TMEM186, TMEM192, TMEM208, TMEM210, TMEM212, TMEM213, TMEM217, TMEM222, TMEM229A, TMEM229B, TMEM232, TMEM233, TMEM239, TMEM242, TMEM248, TMEM250, TMEM253, TMEM256, TMEM256-PLSCR3, TMEM26, TMEM263, TMEM266, TMEM267, TMEM275,
TMEM33, TMEM35B, TMEM37, TMEM41A, TMEM42, TMEM43, TMEM44, TMEM45A, TMEM52, TMEM52B, TMEM53, TMEM54, TMEM60, TMEM62, TMEM64, TMEM65, TMEM67, TMEM68, TMEM79, TMEM80, TMEM86A, TMEM8B, TMEM97, TMEM9B, TMIE,
TMOD3, TMPO, TMPRSS11F, TMPRSS13, TMPRSS4, TMPRSS6, TMSB4X, TMT1B, TMTC2, TMTC3, TMX2, TMX4, TNFRSF10A, TNFRSF10B, TNFRSF12A, TNFRSF18, TNFRSF1A, TNNI1, TNNI3, TNNT3, TNPO3, TNS1, TNS3, TOB2, TOGARAM1,
TOMM20L, TOMM40, TOMM5, TOMM7, TONSL, TOP2B, TOP3B, TOP6BL, TOR1AIP2, TP53, TPD52L2, TPGS1, TPH2, TPM1, TPMT, TPR, TPRKB, TPSG1, TPT1, TPX2, TRAF1, TRAF4, TRAF6, TRAFD1, TRAK2,
TRAM1, TRAP1, TRAPPC1, TRAPPC10, TRAPPC11, TRAPPC12, TRAPPC4, TRAPPC6A, TRAPPC6B, TRAV18, TRAV22, TRAV23DV6, TRAV26-2, TRAV27, TRAV9-2, TRDJ1, TRDV1, TRERF1, TRGJP, TRGV1, TRIAP1, TRIB1, TRIM11, TRIM14, TRIM24,
TRIM25, TRIM28, TRIM32, TRIM33, TRIM37, TRIM4, TRIM41, TRIM44, TRIM45, TRIM52, TRIM56, TRIM6, TRIM6-TRIM34, TRIM67, TRIML2, TRIOBP, TRIP4, TRIP6, TRIT1, TRMO, TRMT11, TRMT1L, TRMT2A, TRMT61A, TRMT61B,
TRNAU1AP, TRNP1, TRPC4AP, TRPM4, TRPM7, TRPS1, TRPT1, TRPV3, TRUB2, TSC2, TSEN15, TSEN54, TSGA10, TSHB, TSHZ1, TSKU, TSLIG2, TSLIG3B, TSLIG3C, TSN, TSNARE1, TSNAX, TSNAX-DISC1, TSPAN10, TSPAN13,
TSPAN15, TSPAN19, TSPAN31, TSPAN9, TSPO2, TSPYL1, TSPYL4, TSR2, TSSK6, TST, TSTD2, TTC12, TTC13, TTC14, TTC16, TTC17, TTC21A, TTC21B, TTC23, TTC27, TTC3, TTC31, TTC32, TTC33, TTC38,
TTC39A, TTC39B, TTC39C, TTC4, TTC5, TTC6, TTC7A, TTC9B, TTF2, TTI1, TTI2, TTL, TTLL12, TTLL6, TTLL9, TTYH3, TUBA1C, TUBA4A, TUBB4B, TUBD1, TUBE1, TUFM, TUFT1, TULP2, TUSC1,
TUT1, TUT7, TWF2, TWNK, TXLNG, TXN, TXNDC11, TXNDC16, TXNL1, TXNRD1, TYK2, TYMP, TYMS, TYROBP, TYSND1, TYW2, TYW5, TZMP1, U2AF2, UAP1, UBALD1, UBALD2, UBAP1, UBB, UBC,
UBE2C, UBE2D1, UBE2D3, UBE2F-SCLY, UBE2I, UBE2J1, UBE2K, UBE2R2, UBE2S, UBE2T, UBE2V2, UBE3D, UBE4A, UBE4B, UBL5, UBL7, UBLCP1, UBP1, UBQLN1, UBQLN4, UBR2, UBR4, UBTF, UBXN1, UBXN2A,
UCK1, UCK2, UCP2, UEVLD, UFL1, UFM1, UFSP1, UFSP2, UGCG, UGGT1, UGT1A6, UGT8, UHRF2, UIMC1, ULK2, ULK4, UMAD1, UMPS, UNC13D, UNC5A, UNC5CL, UNC80, UNKL, UPF3A, UPK1A,
UPK3A, UPP1, UPP2, UPRT, UQCC1, UQCC3, UQCC4, UQCC6, UQCR10, UQCRB, UQCRH, UQCRQ, URB1, URB2, URGCP-MRPS24, UROS, USF3, USH1G, USP12, USP15, USP16, USP24, USP25, USP3, USP32,
USP34, USP35, USP37, USP38, USP39, USP42, USP43, USP46, USP48, USP49, USP8, USP9X, USPL1, UST, UTP18, UTP23, UTP3, UTRN, UVRAG, UVSSA, UXS1, VAMP2, VAMP3, VAMP8, VASH1,
VASP, VAT1L, VAV2, VDR, VEGFC, VEZF1, VEZT, VGLL4, VILL, VIM, VIPR1, VIRMA, VMA12, VMA22, VMAC, VNN2, VPREB1, VPS11, VPS13B, VPS13C, VPS13D, VPS18, VPS25, VPS26C, VPS28,
VPS29, VPS33A, VPS33B, VPS35L, VPS36, VPS37C, VPS37D, VPS45, VPS4A, VPS50, VPS54, VPS72, VPS9D1, VRTN, VSIG10L, VSIG2, VSIG8, VSTM4, VTA1, VTI1A, VWA1, VWA2, VWA3A, VWA3B, VWA8,
VWDE, WAS, WASHC5, WBP4, WDFY1, WDFY3, WDHD1, WDR18, WDR24, WDR25, WDR31, WDR33, WDR35, WDR37, WDR4, WDR45, WDR45B, WDR47, WDR48, WDR53, WDR54, WDR55, WDR6, WDR82, WDR89,
WDR91, WDR93, WEE1, WFDC13, WFDC3, WIPI1, WNK4, WNT1, WNT2B, WRAP73, WSB1, WSB2, WTIP, WWC2, WWP1, WWP2, XBP1, XDH, XKRX, XPA, XPNPEP3, XRCC2, XRCC4, XTBD1, XYLB,
XYLT1, YAE1, YAP1, YBX2, YIPF5, YIPF7, YJU2, YKT6, YOD1, YPEL2, YPEL5, YTHDC2, YTHDF2, YTHDF3, YWHAZ, YY1, YY1AP1, ZAR1L, ZBED3, ZBED4, ZBED6, ZBTB1, ZBTB10, ZBTB11, ZBTB20,
ZBTB26, ZBTB35, ZBTB40, ZBTB41, ZBTB42, ZBTB48, ZBTB5, ZBTB6, ZBTB7A, ZBTB7B, ZC2HC1A, ZC2HC1C, ZC3H10, ZC3H11A, ZC3H12A, ZC3H12C, ZC3H12D, ZC3H13, ZC3H14, ZC3H15, ZC3H6, ZC3HAV1, ZC3HC1, ZCCHC17, ZCCHC24,
ZCCHC4, ZCCHC8, ZCWPW1, ZCWPW2, ZDHHC11, ZDHHC18, ZDHHC23, ZDHHC4, ZDHHC5, ZDHHC6, ZDHHC7, ZDHHC9, ZEB1, ZER1, ZFAND3, ZFAND4, ZFAND5, ZFAND6, ZFAT, ZFHX2, ZFP1, ZFP14, ZFP2, ZFP3, ZFP30,
ZFP36L2, ZFP62, ZFP90, ZFPM1, ZFPM2, ZFR, ZFTRAF1, ZFYVE16, ZFYVE21, ZFYVE28, ZFYVE9, ZG16, ZG16B, ZHX1-C8orf76, ZHX2, ZHX3, ZIC1, ZIC2, ZIC3, ZKSCAN2, ZKSCAN3, ZKSCAN4, ZMAT1, ZMAT5, ZMYM5,
ZMYND12, ZMYND8, ZNF10, ZNF101, ZNF14, ZNF140, ZNF141, ZNF142, ZNF146, ZNF148, ZNF16, ZNF165, ZNF174, ZNF19, ZNF205, ZNF212, ZNF213, ZNF217, ZNF230, ZNF233, ZNF234, ZNF239, ZNF24, ZNF25, ZNF250,
ZNF26, ZNF260, ZNF263, ZNF268, ZNF28, ZNF281, ZNF282, ZNF296, ZNF3, ZNF30, ZNF302, ZNF318, ZNF319, ZNF32, ZNF320, ZNF321P, ZNF324, ZNF326, ZNF329, ZNF331, ZNF335, ZNF337, ZNF345, ZNF354A, ZNF354B,
ZNF365, ZNF366, ZNF385B, ZNF391, ZNF398, ZNF404, ZNF41, ZNF410, ZNF414, ZNF425, ZNF433, ZNF438, ZNF44, ZNF440, ZNF441, ZNF449, ZNF460, ZNF461, ZNF487, ZNF488, ZNF491, ZNF497, ZNF507, ZNF517, ZNF525,
ZNF527, ZNF536, ZNF546, ZNF551, ZNF555, ZNF561, ZNF563, ZNF564, ZNF565, ZNF567, ZNF569, ZNF570, ZNF572, ZNF576, ZNF579, ZNF585B, ZNF587B, ZNF592, ZNF593, ZNF605, ZNF609, ZNF610, ZNF611, ZNF615, ZNF619,
ZNF621, ZNF622, ZNF625, ZNF625-ZNF20, ZNF627, ZNF629, ZNF638, ZNF639, ZNF641, ZNF644, ZNF646, ZNF653, ZNF669, ZNF674, ZNF687, ZNF69, ZNF699, ZNF700, ZNF703, ZNF709, ZNF724, ZNF740, ZNF746, ZNF75A, ZNF75D,
ZNF763, ZNF764, ZNF768, ZNF770, ZNF771, ZNF775, ZNF780A, ZNF780B, ZNF781, ZNF783, ZNF785, ZNF787, ZNF79, ZNF791, ZNF792, ZNF799, ZNF8, ZNF804B, ZNF805, ZNF808, ZNF816, ZNF821, ZNF823, ZNF829, ZNF831,
ZNF836, ZNF839, ZNF843, ZNF853, ZNF860, ZNF862, ZNF878, ZNF879, ZNF891, ZNFX1, ZNHIT1, ZNRD2, ZNRF1, ZNRF2, ZRSR2, ZSCAN16, ZSCAN21, ZSCAN25, ZSCAN29, ZSCAN30, ZSWIM3, ZSWIM4, ZSWIM6, ZSWIM7, ZW10,
ZXDC, ZYX, ZZEF1

Transcription factor: NRIP1 (nuclear receptor interacting protein 1)
